alternating hemiplegia of childhood
Homo sapiens, DISEASES (Jensen lab), knowledge channel; confidence from 1 to 5

A hemiplegia characterized by recurrent episodes of temporary weakness or complete paralysis on one or both sides of the body.

Identifier: DOID:0050635
Synonyms: AHC; alternating hemiplegia; alternating hemiplegia syndrome
Parent terms: is a hemiplegia

Genes annotated directly (2):
- ATP1A2 (ATPase Na+/K+ transporting subunit alpha 2): confidence 5, MedlinePlus
- ATP1A3 (ATPase Na+/K+ transporting subunit alpha 3): confidence 5, MedlinePlus
